Organism: Homo sapiens
Source: Alliance of Genome Resources disease annotations
Evidence codes: IAGP association of genotype and phenotype

Associated genes (1):
- ITPR1 (inositol 1,4,5-trisphosphate receptor type 1): implicated, IAGP

Disease: spinocerebellar ataxia 29
An autosomal dominant cerebellar ataxia that is characterized by progressive ataxia, intellectual disability, dysarthria and ophthalmoplegia, and has material basis in mutation in the ITPR1 gene.
Identifier: DOID:0050978
Synonyms: ACV; aplasia of cerebellar vermis; CEREBELLAR ATAXIA, CONGENITAL NONPROGRESSIVE, AUTOSOMAL DOMINANT; cerebellar ataxia, early-onset, nonprogressive; cerebellar vermis aplasia; CNPCA
Parent terms: is a autosomal dominant cerebellar ataxia
